MYB (MYB proto-oncogene, transcription factor)
Homo sapiens, DoRothEA

Confidence scale: A (highest, curated) to E (lowest, predicted from motifs or co-expression)

Confidence A, negative mode of regulation (1):
CD4

Confidence A, positive mode of regulation (24):
- KLF1 (KLF transcription factor 1)
- SP3 (Sp3 transcription factor)
- ERBB2 (erb-b2 receptor tyrosine kinase 2)
- CCNA1 (cyclin A1)
- LCK (LCK proto-oncogene, Src family tyrosine kinase)
- CD34 (CD34 molecule)
- ELANE (elastase, neutrophil expressed)
- TK1 (thymidine kinase 1)
- GSTM1 (glutathione S-transferase mu 1)
- MAT2A (methionine adenosyltransferase 2A)
- BCL2 (BCL2 apoptosis regulator)
- MYC (MYC proto-oncogene, bHLH transcription factor)
- SIM2 (SIM bHLH transcription factor 2)
- WAS (WASP actin nucleation promoting factor)
- WT1 (WT1 transcription factor)
- ANPEP (alanyl aminopeptidase, membrane)
- LMO2 (LIM domain only 2)
- CTSG (cathepsin G)
- NR3C1 (nuclear receptor subfamily 3 group C member 1)
- RAG2 (recombination activating 2)
- COL1A1 (collagen type I alpha 1 chain)
- NMU (neuromedin U)
- CEBPA (CCAAT enhancer binding protein alpha)
- DHRS2 (dehydrogenase/reductase 2)
